TOLUENE
Homo sapiens, Probes & Drugs

Targets (6):
- LMNA (lamin A/C): biochemical pActivity 5.2
- E: biochemical pActivity 4.15
- TSHR (thyroid stimulating hormone receptor): biochemical pActivity 4.9
- ALOX12 (arachidonate 12-lipoxygenase, 12S type): biochemical pActivity 4.4
- LEF: biochemical pActivity 6.0
- ACHE (acetylcholinesterase (Yt blood group)): biochemical pActivity 6.8
